ribonucleoside monophosphate biosynthetic process
Homo sapiens, miEAA, miRPathDB GO Biological process mature

microRNAs (3):
hsa-miR-10a-5p hsa-miR-34a-5p hsa-miR-484
